GO term: vesicle fusion to plasma membrane
Species: Mus musculus
Database: Gene Ontology annotations
Description: Fusion of the membrane of a vesicle with the plasma membrane, thereby releasing its contents into the extracellular space.
Identifier: GO:0099500
Parent terms: is a vesicle fusion; is a exocytic process
Child terms with annotated genes: synaptic vesicle fusion to presynaptic active zone membrane (14)
Aspect: biological process
Evidence codes: IEA electronic annotation; IMP mutant phenotype; ISO sequence orthology; ISS sequence or structural similarity

Genes annotated directly (5):
- Myh10 (myosin, heavy polypeptide 10, non-muscle): involved in, IMP PMID:28600434
- Myh9 (myosin, heavy polypeptide 9, non-muscle): involved in, IMP PMID:28600434
- Nkd2 (naked cuticle 2): involved in, IEA; ISO
- Stx11 (syntaxin 11): involved in, ISS; ISO
- Trarg1 (trafficking regulator of GLUT4 (SLC2A4) 1): acts upstream of or within, IMP PMID:26629404

Further genes annotated to more specific terms (13):
- Snap25 (synaptosomal-associated protein 25)
- Stxbp1 (syntaxin binding protein 1)
- Stx19 (syntaxin 19)
- Vamp1 (vesicle-associated membrane protein 1)
- Snap47 (synaptosomal-associated protein, 47)
- Snap23 (synaptosomal-associated protein 23)
- Prrt2 (proline-rich transmembrane protein 2)
- Snapin (SNAP-associated protein)
- Stx1b (syntaxin 1B)
- Snap29 (synaptosomal-associated protein 29)
- Vamp2 (vesicle-associated membrane protein 2)
- Stx2 (syntaxin 2)
- Syt1 (synaptotagmin I)
